Organism: Rattus norvegicus
Source: Gene Ontology annotations
Aspect: biological process
Evidence codes: IBA biological aspect of ancestor; IMP mutant phenotype; ISO sequence orthology

Genes annotated directly (5):
- Pkd1 (polycystin 1, transient receptor potential channel interacting): acts upstream of or within, ISO
- Ano3 (anoctamin 3): involved in, IMP PMID:23872594
- Jup (junction plakoglobin): involved in, ISO
- Piezo1 (piezo-type mechanosensitive ion channel component 1): acts upstream of or within, ISO | involved in, IBA
- Pecam1 (platelet and endothelial cell adhesion molecule 1): involved in, ISO

Genes annotated directly: involved in, IBA (7):
Piezo2, Pkd1l1, Pkd1l2, Pkd1l3, Pkd2l1, Pkd2l2, Pkdrej

Further genes annotated to more specific terms (60):
- Cxcr4 (C-X-C motif chemokine receptor 4)
- Chrna5 (cholinergic receptor nicotinic alpha 5 subunit)
- Col11a1 (collagen type XI alpha 1 chain)
- Kcnk4 (potassium two pore domain channel subfamily K member 4)
- Cxcl12 (C-X-C motif chemokine ligand 12)
- Itga2 (integrin subunit alpha 2)
- Asic3 (acid sensing ion channel subunit 3)
- Pjvk (pejvakin)
- Csrp3 (cysteine and glycine rich protein 3)
- Hpn (hepsin)
- Pdzd7 (PDZ domain containing 7)
- Tmem87a (transmembrane protein 87A)
- Scn10a (sodium voltage-gated channel alpha subunit 10)
- Cacnb3 (calcium voltage-gated channel auxiliary subunit beta 3)
- Kit (KIT proto-oncogene receptor tyrosine kinase)
- Ptprq (protein tyrosine phosphatase, receptor type, Q)
- Myc (MYC proto-oncogene, bHLH transcription factor)
- Adgrv1 (adhesion G protein-coupled receptor V1)
- Tcap (titin-cap)
- Kcna1 (potassium voltage-gated channel subfamily A member 1)
- Il18 (interleukin 18)
- Pawr (pro-apoptotic WT1 regulator)
- Fyn (FYN proto-oncogene, Src family tyrosine kinase)
- Tmc2 (transmembrane channel-like 2)
- Grm8 (glutamate metabotropic receptor 8)
- Tlr4 (toll-like receptor 4)
- Pcdh15 (protocadherin related 15)
- Scn1a (sodium voltage-gated channel alpha subunit 1)
- Htr7 (5-hydroxytryptamine receptor 7)
- Bace1 (beta-secretase 1)
- Atp2b2 (ATPase plasma membrane Ca2+ transporting 2)
- Tmem120a (transmembrane protein 120A)
- Phf24 (PHD finger protein 24)
- Whrn (whirlin)
- Strc (stereocilin)
- Chrna10 (cholinergic receptor nicotinic alpha 10 subunit)
- Mir338 (microRNA 338)
- Mkks (MKKS centrosomal shuttling protein)
- Tnf (tumor necrosis factor)
- Lhfpl5 (LHFPL tetraspan subfamily member 5)
- Cav3 (caveolin 3)
- Trpa1 (transient receptor potential cation channel, subfamily A, member 1)
- Chrna9 (cholinergic receptor nicotinic alpha 9 subunit)
- Slc12a2 (solute carrier family 12 member 2)
- Ntrk1 (neurotrophic receptor tyrosine kinase 1)
- Fmr1 (fragile X messenger ribonucleoprotein 1)
- Grin2b (glutamate ionotropic receptor NMDA type subunit 2B)
- Asic2 (acid sensing ion channel subunit 2)
- Scn9a (sodium voltage-gated channel alpha subunit 9)
- Sox2 (SRY-box transcription factor 2)
- Tmc1 (transmembrane channel-like 1)
- Kcnq1 (potassium voltage-gated channel subfamily Q member 1)
- Scn11a (sodium voltage-gated channel alpha subunit 11)
- Serpine2 (serpin family E member 2)
- Rest (RE1-silencing transcription factor)
- Kcnk2 (potassium two pore domain channel subfamily K member 2)
- Ttn (titin)
- Mir15b (microRNA 15b)
- Igf1 (insulin-like growth factor 1)
- Htr2a (5-hydroxytryptamine receptor 2A)

GO term: detection of mechanical stimulus
The series of events by which a mechanical stimulus is received and converted into a molecular signal.
Identifier: GO:0050982
Parent terms: is a detection of external stimulus; is a detection of abiotic stimulus; is a response to mechanical stimulus
Child terms with annotated genes: detection of renal blood flow (1); detection of muscle stretch (4); detection of mechanical stimulus involved in sensory perception (57)
